RICH1/AMOT polarity complex, Flag-Amot precipitated
Homo sapiens, Harmonizome dataset CORUM Protein Complexes

Link: http://mips.helmholtz-muenchen.de/genre/proj/corum/complexdetails.html?id=848
Set type: protein complex
Association: protein-protein complex associations from curated complexes
Measurement: association by literature curation

Genes (8):
- AMOT (angiomotin)
- AMOTL1 (angiomotin like 1)
- AMOTL2 (angiomotin like 2)
- ARHGAP17 (Rho GTPase activating protein 17)
- MPDZ (multiple PDZ domain crumbs cell polarity complex component)
- MPP7 (MAGUK p55 scaffold protein 7)
- PALS1 (protein associated with LIN7 1, MAGUK p55 family member)
- PATJ (PATJ crumbs cell polarity complex component)
